CFAP107 (Homo sapiens): relations recorded in curated interaction databases

CFAP107 interacts with GGPS1 (BioGRID) [PMID 33961781]; KDM6A (BioGRID) [PMID 33961781]; LONP1 (BioGRID) [PMID 33961781]; MLYCD (BioGRID) [PMID 33961781]; MMADHC (BioGRID) [PMID 33961781]; PAXIP1 (BioGRID) [PMID 33961781]; PITRM1 (BioGRID) [PMID 33961781]; PM20D2 (BioGRID) [PMID 33961781]; PSMG3 (BioGRID) [PMID 33961781]; PSMG4 (BioGRID) [PMID 33961781]; SLC30A5 (BioGRID) [PMID 33961781]; TMEM88 (BioGRID) [PMID 33961781].